# BH domain binding

Organism: Rattus norvegicus
Source: Gene Ontology annotations
Aspect: molecular function
Evidence codes: IEA electronic annotation; IPI physical interaction

Binding to a Bcl-2 homology (BH) protein domain. Bcl-2-related proteins share homology in one to four conserved regions designated the Bcl-2 homology (BH) domains BH1, BH2, BH3 and BH4. These domains contribute at multiple levels to the function of these proteins in cell death and survival. Anti-apoptotic members of the Bcl-2 family have four BH domains (BH1-BH4). Pro-apoptotic members have fewer BH domains.

Genes annotated directly (9):
- Bcl2a1 (BCL2-related protein A1): enables, IPI with Bax PMID:9356461; IPI with Bik PMID:9356461; IPI with Bak1 PMID:9356461; IPI with Bok PMID:9356461
- Bcl2l1 (Bcl2-like 1): enables, IPI with Bax PMID:9356461; IPI with Bik PMID:9356461; IPI with Bak1 PMID:9356461
- Mcl1 (MCL1 apoptosis regulator, BCL2 family member): enables, IPI with Bax PMID:9356461; IPI with Bik PMID:9356461; IPI with Bak1 PMID:9356461; IPI with Bok PMID:9356461; 1 more
- Bak1 (BCL2-antagonist/killer 1): enables, IPI with Bcl2 PMID:9356461; IPI with Bcl2l1 PMID:9356461; IPI with Mcl1 PMID:9356461; IPI with Bcl2a1 PMID:9356461; 1 more
- Bcl2l2 (Bcl2-like 2): enables, IPI with Bax PMID:9356461; IPI with Bik PMID:9356461; IPI with Bak1 PMID:9356461
- Bok (BCL2 family apoptosis regulator BOK): enables, IPI with Mcl1 PMID:9356461; IPI with Bcl2a1 PMID:9356461
- Bik (BCL2-interacting killer): enables, IPI with Bcl2 PMID:9356461; IPI with Bcl2l1 PMID:9356461; IPI with Mcl1 PMID:9356461; IPI with Bcl2a1 PMID:9356461; 1 more
- Bax (BCL2 associated X, apoptosis regulator): enables, IPI with Bcl2 PMID:9356461; IPI with Bcl2l1 PMID:9356461; IPI with Mcl1 PMID:9356461; IPI with Bcl2a1 PMID:9356461; 1 more
- Bcl2 (BCL2, apoptosis regulator): enables, IPI with Bax PMID:9356461; IPI with Bik PMID:9356461; IPI with Bak1 PMID:9356461

Further genes annotated to more specific terms (4):
Dnm1l, Irgm, Pxn, Rack1

Identifier: GO:0051400
Synonyms: Bcl-2 homology domain binding
Parent terms: is a protein domain specific binding
Child terms with annotated genes: BH2 domain binding (1); BH3 domain binding (6); BH4 domain binding (1)
